Nodular Tenosynovitis
Homo sapiens, Harmonizome dataset DisGeNET Gene-Disease Associations

Link: https://www.disgenet.org/browser/0/1/0/C0588125
Set type: disease
Association: gene-disease associations curated from genetic association studies
Measurement: genetic association by data aggregation from genome-wide association and other genetic association studies

Genes (10):
AR CBL CLU COL6A3 CSF1 CSF1R CSF2 JAK2 NTRK1 SST
